African Burkitt's lymphoma
Homo sapiens, DisGeNET, curated associations

UMLS: C0343640
Class: Neoplastic Process

Associated genes (15):
- MYC (MYC proto-oncogene, bHLH transcription factor): score 0.34; CTD; 0 papers
- ARID1A (AT-rich interaction domain 1A): score 0.31; CTD; 1 papers
- ID3 (inhibitor of DNA binding 3): score 0.30; CTD; 2 papers
- PBX1 (PBX homeobox 1): score 0.30; CTD; 2 papers
- PC (pyruvate carboxylase): score 0.30; CTD; 1 papers
- PIK3R1 (phosphoinositide-3-kinase regulatory subunit 1): score 0.30; CTD; 1 papers
- RET (ret proto-oncogene): score 0.30; CTD; 1 papers
- SMARCA4 (SWI/SNF related BAF chromatin remodeling complex subunit ATPase 4): score 0.30; CTD; 1 papers
- TCF3 (transcription factor 3): score 0.30; CTD; 2 papers
- GNA13 (G protein subunit alpha 13): score 0.30; CTD; 1 papers
- CCT6B (chaperonin containing TCP1 subunit 6B): score 0.30; CTD; 1 papers
- FTCD (formimidoyltransferase cyclodeaminase): score 0.30; CTD; 1 papers
- BBC3 (BCL2 binding component 3): score 0.30; CTD; 1 papers
- SALL3 (spalt like transcription factor 3): score 0.30; CTD; 1 papers
- A4GALT (alpha 1,4-galactosyltransferase (P1PK blood group)): score 0.30; CTD; 1 papers
